Organism: Homo sapiens
Source: Harmonizome dataset HMDB Metabolites of Enzymes
Set type: metabolite
Association: protein-metabolite associations by manual literature curation
Measurement: association by literature curation

Genes (34):
APOA1, APOA4, APOA5, APOB, APOC3, APOE, CD36, CEL, CES1, CETP, CPT1A, CPT1B, CPT2, DGAT1, DGAT2, LIPA, LIPC, LIPE, LIPF, LIPG, LPL, MGLL, MOGAT1, MOGAT2, MOGAT3,
MTTP, P4HB, PLB1, PNLIP, PNLIPRP1, PNLIPRP2, PNPLA3, PNPLA4, SLC27A1

Set: TG(16:0/20:2n6/22:6(4Z,7Z,10Z,13Z,16Z,19Z))
Link: http://www.hmdb.ca/metabolites/HMDB44331
